Organism: Homo sapiens
Source: ChEA3 tissue library, skin
Content: genes co-expressed with the factor in samples of this tissue

Co-expressed genes (300):
ASTN2, SULT1B1, TMEM182, MIPOL1, KPNA5, TMEM212, FRK, INTU, REXO1L1P, NEDD4, ZSCAN30, TBC1D8B, ATP9B, ADAMTSL3, FSIP2, ARHGAP15, TPH2, CCDC122, HTN1, FAM228B, DDX3P2, KCNV1, CFAP69, GRAMD4P3, AP002962.1,
KCNE4, ADAM32, NXNL2, RP11-589M4.2, TRIM22, RP11-1217F2.22, ADGRG4, MTCO3P39, FCRL5, TOPAZ1, RPAP2, ATOH7, CYP46A1, ZDHHC15, CFAP54, MAB21L3, SPP2, EPB41L4A, XRCC2, ODF2L, HMGB3P5, MYLK3, CCDC169, OR11A1, RP11-749H20.3,
TRAPPC3L, TBC1D32, HTN3, ANKRD36BP2, SLFN12L, PGM5P2, RP11-241F15.3, CTB-95D12.1, STARD8, POTEC, RP11-287F9.1, ASB4, ANKRD20A10P, LDHAL6CP, AC009091.1, RP11-95J11.1, C18orf63, AC073072.6, CSMD3, SMIM21, RP11-526A4.1, CCDC144A, RP3-399J4.4, WFDC11, RPL12P22,
DDX4, OR4A14P, RP11-455G16.1, RP11-715F3.1, RP11-47I22.4, MGAT4C, PACRGL, SCD5, RP11-927P21.11, SLC35G3, NOPCHAP1, SPINK9, SLC7A13, WDR87, RP11-973N13.5, CYSLTR1, RPS6P21, CIR1P3, WDPCP, TRIM53BP, RP11-22C8.1, RP11-950K24.2, VN1R110P, TRIM49D1, LRTM3,
MTCO3P45, FBXO15, RP3-474G15.1, LTV1P1, RP3-521E19.3, OR4G3P, TSSK2, ORC4, BCO2, TLK1P1, PAICSP7, CDH12P1, CDH12P3, RP11-974F13, RP11-10F11.3, HNRNPH3P1, SOD2, SLC10A5P1, RP11-478B9.2, UGT8, RP4-566D2.1, MTND4P31, RP11-60E8.4, PHOX2B, ABO,
SPTLC3, OR4A18P, SKINT1L, AL022344.2, IZUMO3, OR52E7P, LINC03043, LINC02898, ATP10B, HTRA4, SRRM1P2, RP11-305A4.5, AGGF1P9, TCAF2, BMI1P1, AGGF1P10, RP11-472F14.4, SPATA6L, OTC, ATP5F1AP10, CCDC172, BLOC1S6, KIAA1328, RPS4XP5, AC008565.1,
FGF13, RP11-225N10.3, OTOR, PNPT1P2, FUNDC2P4, CTC-311G1.1, OR6C76, RP11-493E3.1, RP11-399D15.1, RP11-231I13.2, SGO1P2, EFHC1, IQCF3, KATNBL1P1, HNRNPA3P13, EFCAB6, PUS7L, ZNF37A, SRRM1P3, SZT2, TOGARAM2, C4orf36, AC013470.6, SEC63P2, RP11-496D1.2,
CYLC2, RP11-639F1.2, EYS, MTND6P16, RP11-375N15.1, DDHD1, RP11-213G2.5, TMEM45A, RP11-424I3.1, RP11-474C8.5, MTND5P9, WDR95P, GTF3AP6, GTF2IP2, LRRC72, ADH4, FAM194C, RP11-163O19.16, ZPBP, POTEM, ASB3, RP11-1267H10.4, NPM1P10, GPR137C, XAF1,
MAGEB18, PAQR9, MCF2L2, ADCYAP1, FAM221A, GARIN3P1, RPF2P2, MTND6P17, CIR1P1, RP11-769N22.2, RP11-674I16.2, KYNU, UQCRBP3, OR6C71P, ZNF480, SGO1P1, DEFB105A, CLN5, RP1-60G11.1, VN1R8P, CTD-2343P13.1, XXYAC-YM21GA2.1, AGGF1P5, TDRD15, MTND6P5,
SLC17A1, TRIM60P16, RPL26P3, GABRR3, RP11-317B3.2, AC007204.3, MTND2P33, RP11-338N12.1, RP11-963H1.1, XKR3, AL672296.1, RP11-3D23.1, RP11-471G13.5, KMO, YIPF7, GBP4, CIR1P2, AC113618.2, CYLC1, SPZ1, RP11-104D21.2, MTND6P12, MTCO3P10, KIR3DX1, MGAT4D,
EIF5P2, FAM241A, FMO11P, RP11-68D16.2, MTND5P35, RP11-395A23.1, CBLN4, PDZRN4, OR10R1P, CENPUP1, MTND5P7, RP11-342F21.1, CCDC34P1, CMB9-14B22.1, NDUFA12P1, NOP56P2, RPS6KA5, SPAM1, ZNF840P, VN1R11P, HTR1F, EPPIN, KLRD1, RP11-738O11.9, OPHN1,
OR2A2, RP11-234B24.5, VN1R90P, OR5H8, RP11-613G13.1, FMR1NB, MTND5P31, MTND5P24, ZNF471, PCDHA4, AC012497.2, CLEC4E, RIMS2, TCTN1, ANKRD18DP, VPS13B, RP11-326L17.1, RP11-728D14.6, OR5AP1P, RP11-1217F2.17, MAGEB4, RP13-238N7.2, BX682235.1, DNAJC10, LHX8

Transcription factor: ZNF80 (zinc finger protein 80)
